# mitotic spindle midzone

Organism: Candida tropicalis MYA-3404
Source: Gene Ontology annotations
Aspect: cellular component
Evidence codes: IEA electronic annotation

The area in the center of the anaphase spindle consisting of microtubules, microtubule bundling factors and kinesin motors where the spindle microtubules from opposite poles overlap in an antiparallel manner.

Genes annotated directly (1):
- KIP3 (tubulin-dependent ATPase): located in, IEA

Identifier: GO:1990023
Parent terms: is a spindle midzone; part of mitotic spindle
